Organism: Homo sapiens
Source: Enrichr library Rare Diseases AutoRIF ARCHS4 Predictions
Set type: genes associated with a disease
Resource: https://amp.pharm.mssm.edu/geneshot/

Genes (200):
ACSM5, ADCY6, ADGRA2, ADH1A, AFM, AKT1, AKT1S1, ALDH4A1, ALPK2, ANAPC2, ANKRD52, ANXA6, AP3D1, ARG1, ARHGEF11, ARHGEF18, ATP2A2, ATP2B4, ATXN7L3, BCAR1, BCL9L, BTBD2, C1R, C3P1, C4BPA,
C6, C8A, C8B, C9, CAMTA2, CARM1, CD81, CDC42BPB, CFHR2, CFHR5, CGNL1, CHERP, CHPF2, CIC, CLPTM1, CLUH, CMTR1, CNOT3, COL18A1, CSNK1G2, CTDSP2, CYP2C8, CYP2C9, CYP2D6, CYP2E1,
CYP4A11, DAB2IP, DAG1, DAPK3, DCAF15, DGCR2, DLST, DNM2, DPYS, ECE1, EFEMP2, ERF, ESRRA, F9, FBRS, FBXL19, FHOD3, FLII, FURIN, GAK, GATA4, GATA6, GATAD2A, GBF1, GNB2,
GYS2, H6PD, HDAC7, HPR, HPX, HSD17B6, HSPB7, IGF2R, ILRUN, INF2, INPPL1, INTS1, ISY1-RAB43, ITIH1, ITIH4, JCAD, KDM5C, KIAA2013, KIF13A, KIF1C, LAMB2, LIMS2, LMF2, LRP10, MAPKAPK2,
MAT1A, MBL2, MED25, MFN2, MGAT4B, MINK1, MMP15, MOGS, MTARC2, MTND4P20, MYH9, MYL4, MYL7, MYL9, MYO1C, MYOCD, MYOM1, NAGLU, NCOR2, NDST1, NEBL, NFE2L1, NOP9, NUCB1, OGDH,
OGFR, PACS1, PACSIN2, PALM2AKAP2, PBX2, PCNX3, PGAP6, PHRF1, PKP2, PLEKHM2, PLG, PLN, POPDC2, PPP1R12C, PRKACA, PRR12, PRRC2A, PTPN23, RAB35, REEP6, REXO1, RP11-415I12.2, RP5-966M1.6, RXRA, SBF1,
SBNO2, SCAF1, SDF4, SEC16B, SEC61A1, SEPTIN9, SH3BP5L, SH3PXD2A, SKI, SLC12A4, SLC22A1, SLC2A2, SLC38A10, SLC41A1, SLC4A2, SLC9A1, SMAD6, SMG5, SNTA1, SNX18, SNX33, SRCAP, STRN4, SUPT6H, SZRD1,
TAOK2, TBC1D2B, TECRL, TFE3, TLN1, TMEM127, TMEM250, TMEM259, TMEM63B, TSPAN9, U2AF2, UGT1A4, UNC45B, UPF1, UROC1, USP19, WDR1, WDTC1, XAB2, ZC3H7B, ZDHHC5, ZNF592, ZNF710, ZNF865, ZSWIM8

Set: Hypoplastic right heart syndrome
